Set: ticam1
Organism: Homo sapiens
Source: Harmonizome dataset GeneRIF Biological Term Annotations
Set type: biological term
Association: gene-biological term associations from literature-supported statements describing functions of genes
Measurement: association by literature curation
toll-like receptor adaptor molecule 1. This gene encodes an adaptor protein containing a Toll/interleukin-1 receptor (TIR) homology domain, which is an intracellular signaling domain that mediates protein-protein interactions between the Toll-like receptors (TLRs) and signal-transduction components. This protein is involved in native immunity against invading pathogens. It specifically interacts with toll-like receptor 3, but not with other TLRs, and this association mediates dsRNA induction of interferon-beta through activation of nuclear factor kappa-B, during an antiviral immune response. [provided by RefSeq, Jan 2012] (NCBI Entrez Gene Database, 148022)

Genes (13):
AZI2, IFNB1, IRF3, NFKB1, PVR, RALBP1, RIPK1, TICAM1, TICAM2, TLR3, TLR4, TRAF2, TRAF6
